Familial visceral myopathy ORPHA:2604
Homo sapiens, Enrichr library Orphanet Augmented 2021

Set type: genes associated with a disease
Resource: http://www.orphadata.org/

Genes (101):
PAMR1, SYNPO2, PDZRN3, DCN, CXCL12, TNC, TGFB1I1, LMOD1, FRZB, MRGPRF, ELN, IGFBP5, PALLD, CALD1, MMP2, TAGLN, DES, ACTG2, LAMA4, MATN2, PRRX1, FIBIN, BGN, ACTA2, C1S,
EFS, FMOD, ADAMTSL1, LUM, ADAMTS2, ANTXR1, MAMDC2, CD248, COL5A2, MEDAG, FAP, MYLK, C1R, PDGFRB, GLT8D2, HMCN1, MXRA5, COL4A2, JPH2, EDNRA, SULF1, FSTL1, COL1A1, COL16A1, COL1A2,
MYL9, MFAP4, CDH11, ADAM33, SOD3, PDGFRA, BOC, CCL11, COL12A1, SMOC2, CNN1, FBN1, PCDH18, THBS2, ADAMTS5, FBLN1, MYOCD, COL6A2, SEMA5A, TCF21, ASPN, CREB3L1, FBLIM1, ADGRL4, TPM1,
TEK, CPZ, HEPH, CCN4, POSTN, COL6A3, ISLR, ANGPTL2, DPT, CCN2, RASL12, COL15A1, COL5A1, FNDC1, ADAMTS12, OLFML3, LRRC15, PODN, SSC5D, THY1, COL3A1, COL14A1, COL4A1, C1QTNF5, LDB2,
SNAI2
